RET (Homo sapiens): relations recorded in MSigDB transcription factor motif sets

RET has its expression controlled by ATF1; ATF2; E2F1; E2F4; HNF1A; IRF1; LEF1; RB1; TFDP1; TFDP2.